# NUDT18

Organism: Homo sapiens
Source: Harmonizome dataset Pathway Commons Protein-Protein Interactions
Set type: interacting protein
Association: protein-protein associations from low-throughput or high-throughput protein-protein interaction data
Measurement: association by data aggregation

nudix (nucleoside diphosphate linked moiety X)-type motif 18. The protein encoded by this gene is a member of the Nudix hydrolase family. Nudix hydrolases eliminate potentially toxic nucleotide metabolites from the cell and regulate the concentrations and availability of many different nucleotide substrates, cofactors, and signaling molecules. This protein contains a Nudix hydrolase domain and hydrolyzes oxidized forms of guanosine and deoxyguanosine diphosphates. [provided by RefSeq, Sep 2012] (NCBI Entrez Gene Database, 79873)

Genes (34):
- APIP (APAF1 interacting protein)
- CAVIN2 (caveolae associated protein 2)
- COIL (coilin)
- CUTC (cutC copper transporter)
- DCTD (dCMP deaminase)
- DHPS (deoxyhypusine synthase)
- DUT (deoxyuridine triphosphatase)
- EVI5L (ecotropic viral integration site 5 like)
- FSBP (fibrinogen silencer binding protein)
- GLUL (glutamate-ammonia ligase)
- GNMT (glycine N-methyltransferase)
- GSE1 (Gse1 coiled-coil protein)
- HSD17B14 (hydroxysteroid 17-beta dehydrogenase 14)
- KCTD13 (potassium channel tetramerization domain containing 13)
- KCTD17 (potassium channel tetramerization domain containing 17)
- KHDRBS3 (KH RNA binding domain containing, signal transduction associated 3)
- KRT15 (keratin 15)
- KRTAP4-12 (keratin associated protein 4-12)
- KXD1 (KxDL motif containing 1)
- NADK (NAD kinase)
- NAT9 (N-acetyltransferase 9)
- NT5C2 (5'-nucleotidase, cytosolic II)
- PAICS (phosphoribosylaminoimidazole carboxylase and phosphoribosylaminoimidazolesuccinocarboxamide synthase)
- PCBD1 (pterin-4 alpha-carbinolamine dehydratase 1)
- PSME3 (proteasome activator subunit 3)
- RAB3IL1 (RAB3A interacting protein like 1)
- RABAC1 (Rab acceptor 1)
- RWDD1 (RWD domain containing 1)
- TARBP2 (TARBP2 subunit of RISC loading complex)
- TERF2IP (TERF2 interacting protein)
- TIFA (TRAF interacting protein with forkhead associated domain)
- TRAF2 (TNF receptor associated factor 2)
- TRIM37 (tripartite motif containing 37)
- ZBED1 (zinc finger BED-type containing 1)

Link: http://www.ncbi.nlm.nih.gov/gene/79873
